Pathway: Arachidonic Acid Metabolism
Species: Rattus norvegicus
Database: SMPDB, Enrichment Map gene sets
Identifier: SMP0000075
Note: members projected from human orthologs

Genes (25):
- Alox12b (arachidonate 12-lipoxygenase, 12R type)
- Alox15 (arachidonate 15-lipoxygenase)
- Lta4h (leukotriene A4 hydrolase)
- Akr1c3 (aldo-keto reductase family 1, member C3)
- Cyp2e1 (cytochrome P450, family 2, subfamily e, polypeptide 1)
- Ptgs1 (prostaglandin-endoperoxide synthase 1)
- Prxl2b (peroxiredoxin like 2B)
- Ptgds (prostaglandin D2 synthase)
- Alox5 (arachidonate 5-lipoxygenase)
- Gpx1 (glutathione peroxidase 1)
- Ptgis (prostaglandin I2 synthase)
- Tbxas1 (thromboxane A synthase 1)
- Cyp2j4 (cytochrome P450, family 2, subfamily j, polypeptide 4)
- Cyp2u1 (cytochrome P450, family 2, subfamily u, polypeptide 1)
- Ephx2 (epoxide hydrolase 2)
- Cyp4f4 (cytochrome P450, family 4, subfamily f, polypeptide 4)
- Ptges (prostaglandin E synthase)
- Cyp4f17 (cytochrome P450, family 4, subfamily f, polypeptide 17)
- Alox15b (arachidonate 15-lipoxygenase, type B)
- Cyp4f18 (cytochrome P450, family 4, subfamily f, polypeptide 18)
- Cyp2b2 (cytochrome P450, family 2, subfamily b, polypeptide 2)
- Ltc4s (leukotriene C4 synthase)
- Alox12 (arachidonate 12-lipoxygenase, 12S type)
- Cbr1 (carbonyl reductase 1)
- Ptgs2 (prostaglandin-endoperoxide synthase 2)
